Organism: Homo sapiens
Source: Harmonizome dataset ChEA Transcription Factor Targets
Set type: transcription factor
Association: target gene-transcription factor associations from low-throughput or high-throughput transcription factor functional studies
Measurement: association by data aggregation

Genes (989):
ILF2, ZNF471, ZNF414, PLEKHO2, TGIF1, SNAPIN, NCLN, RBMY1B, LRRC45, CLYBL, TCTA, MSRB3, PTGER4, REXO1L2P, RPL22, PTPRU, BMAL2, SLC25A6, HIPK1, ARL3, GPC5, UBE2O, PRDM8, DAXX, EPN1,
UBE2N, PLK1, EPHA1, COL27A1, MLLT11, ARHGEF39, CALY, PCDH8, OSGEP, PLB1, SERPINE1, TBC1D10B, EP400P1, APBB3, DDX54, CENPF, NRXN2, TDRD7, PSMD3, CABIN1, ZBTB7A, TUBA4B, DOCK8-AS1, PLCD3, IFT20,
GAPDH, ZNF606, ERN1, PRLR, ZDHHC17, TMEM266, GAD1, SKP1, SPAG9, DHX32, KCNS3, DRG1, MPPE1, UPB1, NXPH2, PHF23, TRIM13, C1orf174, GPANK1, LAMTOR2, ZNF568, UBE3C, SAMM50, DPF2, CANT1,
SERF1A, TBCA, TLE2, FLJ45079, VCL, NME1, BRAF, ECRG4, GOLPH3, F11R, CDH7, MTA1, ATP1B1, RPL4, SLC5A5, MEIS2, GATA3, CD1D, SH3BP1, IMPACT, COG1, PARVB, IQCN, CDK6, CLDN7,
PLXDC2, THEMIS2, PARD6A, FANCI, SH2D4A, NLRP1, RFX3, ZNF428, MSI2, SYNGAP1, FOXJ1, PUS7L, CDC37L1, AMZ2, RPL23A, DDX42, CEP131, MX1, KANK1, NAGK, RNH1, NECAB1, CHD9, BYSL, SRM,
SGTB, MMP17, FN3K, SEMA4D, BLOC1S1, KCNA6, NDRG4, GAB1, HIP1, TRHDE, ATP12A, MRPL24, BRI3, MATN2, FBXO17, GHRHR, CYB5R3, TRAPPC12, DMTF1, DNAJC6, NPHS2, CD46, PAPSS2, HIPK3, MIXL1,
MPPED2, GPR148, SSTR2, LBR, KCNH1, LRIG1, DPEP2, H1-0, HOOK3, SLC35F5, C14orf132, PURB, PUM1, ANKRD20A1, AXIN2, ABCC12, RAB5C, MORC2, CRH, EEF1G, SETMAR, PCNA, TMEM255B, AP1M2, PDE4D,
DPYSL2, REXO4, CLNS1A, FZD5, SIAH1, CD302, PGAP6, RNF168, GABRA2, DTX2, MED12L, MX2, IRAK4, CACNA1S, NAA25, ZNF217, SUMO2, RASGEF1A, MAP1LC3A, UBC, HS2ST1, FZD7, NR2F2, CDKN1B, SLC34A2,
SYTL3, GPR132, SLC39A1, PPP2CA, SLCO5A1, FHIP2B, NPR1, MAP10, ZNF804A, MYCBP2, PCDHA6, CEP41, MTRF1L, RACK1, PRKCG, CSNK2B, CUTA, GP6, HMG20B, NCF1, ZNF71, ZNG1B, RBMY1A1, LOC440330, RNF138,
MEIS1, CCDC88A, SERPINB6, CR1L, LOC642423, RBP7, KYAT1, SNAPC1, SEC22B, PLEKHA8, HMGCR, HELZ2, NFE2L2, ZNF670, STC2, ZBTB9, B3GALNT2, CXCR4, RAX, KCNH6, C19orf18, LUC7L3, JUNB, HAUS8, FOXD1,
FAR1, COL1A2, SVOP, CCR6, ENPP7, LZTS3, ZNF608, IRF2, ZSCAN25, FGFR1, GALR1, SLC8A3, C6orf47, TOMM40L, DOK2, FBXO31, PRDM13, YARS1, TSPY2, PNKP, PIK3R5, GPSM3, CCDC63, NOVA2, PLEKHG5,
FNDC3A, MAP3K12, VAMP4, RPL36, NFKBIE, ACAA2, HNRNPL, TMEM94, ADORA1, H2BC26, RNF121, ABCA1, GNG4, SELENOT, EHD1, RASAL2, TEX2, ZNF585B, PSMA8, SP8, LMAN2, EDEM3, ACTG1, LGR5, OSBPL1A,
MED11, IFT56, ZFP30, DIDO1, MAFK, TK1, PIM2, NANOS2, ARPC2, CMPK1, FGF20, TRAF5, RANBP9, ROBO1, EIPR1, KNSTRN, TXLNA, RBMY1D, PPL, BRD2, RDH8, UQCRFS1, BSG, B4GALNT1, MOB3A,
NTNG2, FOXC1, UBQLN4, SUV39H2, NIPSNAP1, SLC23A2, PDAP1, PKD1L3, RELB, VPS35, SYNJ2, AUTS2, AMIGO2, RASA4, LMO3, EIF3L, DLL3, DOCK8, CSPG4P1Y, TSFM, TNFSF13, GCAT, TPM4, CD86, TSPAN16,
TUG1, BACC1, DSC2, SLC35B2, RUBCNL, TWNK, ZNF579, EFNA4, AHR, NOP2, ANP32A, POGLUT2, RORC, ELAVL1, AQP3, TMEM138, TRIM52, MXRA7, MED29, PERP, PTPRO, OLFML2B, FUT5, FBXO21, DSTYK,
S100PBP, DLEU2, CNOT6L, NXPH1, SMARCC2, PIGN, TARBP2, ILDR1, SALL1, ONECUT2, PTPRN, MYBPH, SGCA, IL17RD, SCAND2P, DNAJC7, SDSL, COPZ1, CIAO2A, MLLT6, ANKRD53, OGT, SOX5, UEVLD, ARHGEF18,
CFAP97, SNX25, NFATC3, TRIM72, ARID3B, VAPA, SPDYC, KRT18, CCDC47, MPZL1, DNM1L, MED20, TNFAIP3, HNRNPD, COL18A1, ZBTB18, KLF4, TRPV5, CTNNA1, PXMP4, TPD52, SERF1B, SNX1, NUMBL, MED13L,
TBXAS1, MYO5B, RPL26, ZNG1E, PRUNE1, COX4I1, ACP4, SPEN, NME1-NME2, MYCL, RAB6B, RIPOR2, ZIC2, KDM1A, IRF5, CDCP1, ACVRL1, STAT5B, MAP4, RASGRP4, CRPPA, ZNG1A, MTFR1L, LBX1, TRADD,
SRSF3, ZNG1C, P2RX7, SRGAP3, RPA1, IRF8, APOA2, PLEK2, ZAP70, TMEM63A, SGSM2, LHX2, FOXK2, CTDNEP1, ALOX12B, MCM10, CD37, CLIC1, AGMAT, RILP, FAM182A, UGDH, IFT80, LOC126860, AK1,
PRKAG1, RBMY1E, ULK1, PRRT2, LIM2, FASTKD4, ARPIN, CAMK2D, ZNF74, RPL3, RPL36AL, RAB3IL1, ZNF569, RNF41, DENND2A, ATP5MC2, MARCKS, ARHGEF5, B3GNT4, HGS, COL23A1, STK11IP, CUEDC1, NPAS4, SH3BGRL2,
DPYS, MTG1, ODF2L, SCARB2, FLVCR1, PAX5, THEM5, DYNLT1, ITGB2, RNF175, SDHC, CYFIP1, AVPR1B, CALM2, BMF, PFN1, ATG4C, ADAP2, NEK5, PFKL, RUNDC3A, OAS3, CNTNAP3, H19, IGF2BP1,
NUMA1, LRRC74A, PLEKHG6, CNTN2, FN3KRP, FLAD1, RAB34, MSH5, ARHGAP17, LOC646484, AHNAK, ENTPD6, RASA3, TUBB6, HAVCR1, ZSCAN18, SHCBP1L, ACTRT3, SMC4, COQ10A, TBX3, SFRP2, PHF19, SLC30A10, OSM,
ENAH, PREX2, SMYD4, ACKR1, HOXB4, RBMY1F, LY6G6F, PDX1, H3-3A, TNFSF14, PFKM, EIF2AK2, RPS3A, MYO10, CALB1, SFSWAP, PIF1, ZNF695, NTRK2, CYB5D1, ATXN2L, ST8SIA3, HIC2, C8orf33, CRK,
HOXA7, SPCS2, KMT5B, BCL6, SLC35A2, HSPD1, HIP1R, C1orf115, TFRC, TUT4, SHLD2, CDC6, EN1, MVP, CENPV, TNFAIP8, CCNA1, SRGAP1, RINT1, DEFB1, HES7, PSEN1, CMTM1, CSRNP2, SALL3,
SLC38A2, TNFRSF13B, MRPL17, MRPL12, CRIP2, RBCK1, ST8SIA4, SCRIB, MAPKAPK5, CREB3L3, PTPRN2, PTGER2, PDXK, PPP1R10, SLC27A2, HMX1, GTSF1L, RFTN1, TSPY1, STK24, RGS14, RND1, KLHL42, TPM3, HMX2,
RAB30, STIP1, SCNN1B, CBX4, LOC541473, SLC24A4, ATF3, MPZ, SYNE2, CDK5RAP2, FOXA3, POLA2, KLF10, ATP6V1G1, NTSR2, CLK2, HHAT, IMPA2, CALCA, SECTM1, RCSD1, HNF4A, LDLRAP1, ARID5B, MAPK1,
CDC42SE1, SLC4A8, ANXA2, WDR45B, ZNF586, TOR3A, LOC148696, PELP1, BNC2, LEO1, GLDC, TMED1, IRF2BP2, ACSS2, RAD52, RPL35, TMEM129, PPT2, UQCR11, TOE1, LOC642620, ZFHX3, HSPE1, LIMS3, BTG2,
MYL11, RMI1, CDK14, FAM216A, LGALSL, TSC22D1, NMI, ANKRD20A3P, RPS13, TIGAR, ATP5MF, CCDC97, PCDHGA9, FKBP14, RNF170, ATP2B4, GNA12, TLX3, MPC2, ABCG2, SETD1B, PCDHB15, CEP68, HIVEP3, LTA,
CHD3, GNG12, DCAF6, ID1, SVEP1, DSEL, ALK, TSHZ1, SMC5, HNRNPK, CABP1, URI1, MAPKAPK5-AS1, MTERF3, SLC43A3, SYT2, FSAF1, MANEAL, PKD1L2, COLGALT2, ADAMTS10, SMAD9, CCDC50, CLEC4C, SNRNP70,
PALM2AKAP2, MOSPD3, EZH2, IL4I1, INTS5, PCF11, METTL5, RITA1, TLN1, ZNF584, PCDHB3, AANAT, ARHGEF2, MICALL2, PDCD1, ZNF691, MEF2C, KHDC4, YTHDF1, ITGB8, AP4B1, PPP1R14A, PDXP, FRMD3, TJP2,
HNRNPU, MARS1, MYL6, ZNF160, HMGN4, RTF1, ARHGAP39, CHIT1, COX14, CHRM2, ATP6V1G2, SPTBN1, CELF4, LRRFIP1, APBB2, SLC38A1, DOHH, C18ORF21, MAP1LC3C, LIN9, SUMO3, CITED1, UNC13D, HELZ, NCOR2,
CACNB4, SLC1A1, B3GALNT1, GBA1, KAZALD1, PLAUR, VPS13B, VIPR1, TDRD5, GGCT, RCAN2, H2AC17, PANK2, ZNF566, MATR3, BCL2, HCAR1, TRIM41, DHH, SOFU1, STIM2, EGLN1, PLXNA4, DEK, GOLGA8F,
PRKCH, UBE2D3, ARHGAP9, HOXB7, SORT1, CPNE2, COL5A3, DCXR, GRP, XRRA1, MTARC2, APEX1, NOP58, BLVRA, POLDIP3, CCNL1, SH3BP5, NBPF11, MBD3, LITAF, CCN5, EIF3B, RPL18A, CD109, ABHD16A,
LEMD3, BIN2, H2AC25, MAZ, ANK1, GREB1L, HCN3, ADCK2, DLG4, STX3, TIA1, OTOA, PTDSS1, FLII, GJD2, LOC646471, CTHRC1, DNAI7, PPCDC, SIGLEC8, PLEKHO1, INO80, RPS6KA1, GNPTG, KCNN4,
ESPL1, MUTYH, SLITRK5, DBNDD2, EDNRA, PLD1, PLPP6, CDH6, APCDD1, ZNF594, EEIG1, FANCD2, ITPRIPL1, ABT1, WHRN, PROX1, LIME1, IFITM1, GRB10, DLEU1, TNFSF12, LYSMD1, CREB3, LILRA5, ZNF573,
CD300E, PNPLA6, ZHX2, MYO9B, PAF1, ACOT1, FAM107B, ZC3H11A, SLC35G1, ATP1A2, MRTFA, NPY5R, NOX5, H3C12, GXYLT1, ORC6, ING4, MYL2, AFG3L2, ZNF616, APOB, PRR5, ADAR, ADAMTS13, RASSF2,
HOXA4, NPRL2, TAS2R38, MCC, TRA2B, TFDP1, RRM2, TFAP2C, WNT10B, RNPEP, SQLE, ZWILCH, CCM2, MAPT, DYDC1, RASA1, HOXB13, CS, NCAPG2, H6PD, SENP1, ZNF271P, SLC5A11, RHOA, METTL25B,
PTK2, HHIPL1, E2F7, MYNN, MIF4GD, MAGEF1, DPP6, GOLGA8EP, CNMD, OR2A20P, RBM33, FBXL2, H3C6, UBR2, RBMX, TMCC2, BAG5, SLC49A4, MRPS18B, NEUROD1, SMARCA2, SCD, NPR3, SULT2B1, TRAPPC10,
DUOX2, TANC1, DGLUCY, TOM1L1, RUSC2, POFUT1, ARL16, POP5, EN2, NOS1, S100A6, TPM1, TSHZ3, KDM2B, EZR, PRRT1, HK1, TARS2, DDX23, RPL10, NCOA7, RNASEH2B, SND1-IT1, RBM4, RHEBL1,
LOC389199, SLC68A1, ZNF555, OXT, NDUFAF3, MAP3K8, ELP5, NRN1, NLN, CNTNAP2, TSPOAP1, BCORL1, CD70, ZNF613

Gene set: SOX11
SRY (sex determining region Y)-box 11. This intronless gene encodes a member of the SOX (SRY-related HMG-box) family of transcription factors involved in the regulation of embryonic development and in the determination of the cell fate. The encoded protein may act as a transcriptional regulator after forming a protein complex with other proteins. The protein may function in the developing nervous system and play a role in tumorigenesis. [provided by RefSeq, Jul 2008] (NCBI Entrez Gene Database, 6664)
Link: http://www.ncbi.nlm.nih.gov/gene/6664
